Organism: Mus musculus
Source: Gene Ontology annotations
Aspect: biological process
Evidence codes: IEA electronic annotation

Genes annotated directly (1):
- Grin3a (glutamate receptor ionotropic, NMDA3A): involved in, IEA

GO term: trigeminal motor nucleus development
The process whose specific outcome is the progression of the trigeminal motor nucleus over time, from its formation to the mature structure.
Identifier: GO:0021731
Parent terms: is a neural nucleus development; part of pons development
